Organism: Rattus norvegicus
Source: Rat Genome Database disease ontology annotations
Evidence codes: ISO sequence orthology

Genes annotated directly (3):
- Agk (acylglycerol kinase): ISO from ClinVar PMID:22284826
- Skic2 (SKI2 subunit of superkiller complex): ISO from CTD; ISO from ClinVar PMID:16199547
- Skic3 (SKI3 subunit of superkiller complex): ISO from CTD; ISO from ClinVar PMID:16199547

Disease: trichohepatoenteric syndrome
A syndrome characterized by intractable diarrhea, facial dysmorphism, immune abnormalities, and hair abnormalities in nearly all patients with liver and/or skin abnormalities seen in more than half of cases that has material basis in defects in components of the SKI complex.
Identifier: DOID:0111414
Synonyms: fatal infantile diarrhea with trichorrhexis nodosa; phenotypic diarrhea; SD/THE; syndromic diarrhea; syndromic diarrhea/tricho-hepato-enteric syndrome; THES
Parent terms: is a autosomal recessive disease; is a syndrome; is a hair disease; is a Facies; is a Fetal Growth Retardation; is a Infantile Diarrhea
Child terms with annotated genes: trichohepatoenteric syndrome 1 (2); trichohepatoenteric syndrome 2 (1)
